Phenotype: cardioblast migration
Species: Danio rerio
Database: ZFIN single-gene phenotypes, by affected structure or process
Description: The orderly movement of a cardiac progenitor cell to form the heart field. Cardiac progenitor cells are non-terminally differentiated, mesoderm-derived cells that are committed to differentiate into cells of the heart. A cardioblast is a cardiac precursor cell. It is a cell that has been committed to a cardiac fate, but will undergo more cell division rather than terminally differentiating.
Identifier: GO:0003260
Parent terms: is a cell migration involved in heart formation
Child terms with annotated genes: cardioblast migration to the midline involved in heart field formation (16)
Aspect: biological process

Genes whose perturbation gives this phenotype (2):
- spaw (southpaw): (decreased process quality) md3Tg; y1Tg + MO1-spaw ZDB-PUB-130405-5
- robo4 (roundabout, axon guidance receptor, homolog 4 (Drosophila)): (decreased process quality) s896Tg; twu26Tg + MO3-robo4 ZDB-PUB-110317-47

Further genes annotated to more specific terms (16):
- snai1b (snail family zinc finger 1b)
- robo1 (roundabout, axon guidance receptor, homolog 1 (Drosophila))
- paf1 (PAF1 homolog, Paf1/RNA polymerase II complex component)
- ctr9 (CTR9 component of Paf1/RNA polymerase II complex)
- ccn2a (cellular communication network factor 2a)
- cemip2 (cell migration inducing hyaluronidase 2)
- sox32 (SRY-box transcription factor 32)
- pdgfra (platelet-derived growth factor receptor, alpha polypeptide)
- slit2 (slit homolog 2 (Drosophila))
- tdgf1 (teratocarcinoma-derived growth factor 1)
- s1pr2 (sphingosine-1-phosphate receptor 2)
- yap1 (Yes1 associated transcriptional regulator)
- vegfaa (vascular endothelial growth factor Aa)
- gata5 (GATA binding protein 5)
- cdc73 (cell division cycle 73, Paf1/RNA polymerase II complex component, homolog (S. cerevisiae))
- rtf1 (RTF1 homolog, Paf1/RNA polymerase II complex component)
